Peroxisome proliferator-activated receptor (PPAR)
Therapeutic Target Database, clinical trial target



Drugs by highest clinical status
IND submitted: A278
Phase 2: IVA337
Phase 1/2: ABTL0812
